DGIdb Drug Targets 2026
Organism: Homo sapiens
Source: Harmonizome
Sets of proteins targeted by drugs by data aggregation

PTPN1, TRPA1, TRPV1 (ALLYL ISOTHIOCYANATE; An isothiocyanate with the formula CH2=CHCH2N=C=S. A colorless oil with boiling point 152degreeC, it is responsible for the pungent taste of mustard, horseradish, and wasabi. (Chemical Entities of Biological Interest Ontology, CHEBI_73224))
NOS3, NOS2, NOS1 (TILARGININE ACETATE)
HSP90AB1, HSP90AA1 (SNX-5422)
F8 (TUROCTOCOG ALFA PEGOL)
NR1I2, VDR (3-KETO-LITHOCHOLIC ACID)
HGF, VEGFA, TUBB, TOP1 (NANOPARTICLE ALBUMIN-BOUND THIOCOLCHICINE DIMER NAB-5404)
PTGS2, PTGER2 (CARPROFEN; Propanoic acid in which one of the methylene hydrogens is substituted by a 6-chloro-9H-carbazol-2-yl group. A non-steroidal anti-inflammatory drug, it is no longer used in human medicine but is still used for treatment of arthritis in elderly dogs. (Chemical Entities of Biological Interest Ontology, CHEBI_364453))
HRH3 (COMPOUND 3A [PMID: 18606542])
HDAC1 (HC-TOXIN)
PLK1 (TAK-960)
HTR2A (PIMAVANSERIN TARTRATE)
ERBB2 (HER2-TARGETED LIPOSOMAL DOXORUBICIN HYDROCHLORIDE MM-302)
PTH1R (TIP39-(9-39) (HUMAN/BOVINE))
FGFR2, FGFR1 (ODM-203)
GNRHR (GONADORELIN ACETATE)
PRKG1 (RP-8-CPT-CGMPS)
PTGS1, PTGS2 (NAPROXEN ETEMESIL)
GRP, CHRM2, CHRM3, CHRM1 (ATROPINE SULFATE)
P2RY12 (REGRELOR DISODIUM)
VDR (ALFACALCIDOL)
F9 (COMPOUND 57 [PMID: 20121197])
P2RY14 (MRS4625)
GCGR (LGD-6972)
UTS2R ([3-IODO-TYR6]U-II-(4-11) (HUMAN))
OPRL1 (NIK-21273)
PTGER2 (PF-04418948)
GALR1, GALR2 (GAL-B2-C10)
TFR2, TFRC (PABINAFUSP ALFA)
MCHR2 (COMPOUND 38 [PMID: 22123324])
PLA2G1B (TAURODEOXYCHOLIC ACID; A bile acid taurine conjugate of deoxycholic acid. (Chemical Entities of Biological Interest Ontology, CHEBI_9410))
